mitochondrial respiratory chain complex IV assembly
Arabidopsis thaliana, Gene Ontology annotations

The aggregation, arrangement and bonding together of a set of components to form respiratory chain complex IV (also known as cytochrome c oxidase) in the mitochondrial inner membrane.

Identifier: GO:0033617
Synonyms: mitochondrial cytochrome c oxidase assembly; mitochondrial cytochrome c oxidase complex assembly
Parent terms: is a respiratory chain complex IV assembly; is a mitochondrial respiratory chain complex assembly
Aspect: biological process
Evidence codes: IBA biological aspect of ancestor; IEA electronic annotation; IMP mutant phenotype

Genes annotated directly (7):
- AT3G44370 (Membrane insertion protein, OxaA/YidC with tetratricopeptide repeat domain-containing protein): acts upstream of or within, IMP PMID:30487140 | involved in, IEA
- AT4G31010 (RNA-binding CRS1 / YhbY (CRM) domain-containing protein): acts upstream of or within, IMP PMID:23646912
- AT1G52825 (sporulation-specific protein): involved in, IEA
- AT4G14615 (sporulation-specific protein): involved in, IEA
- AT1G02410 (cytochrome c oxidase assembly protein CtaG / Cox11 family): acts upstream of or within, IMP PMID:26734017
- HCC1 (electron transport SCO1/SenC family protein): involved in, IMP PMID:21543521; IBA
- AT1G65080 (Membrane insertion protein, OxaA/YidC with tetratricopeptide repeat domain-containing protein): acts upstream of or within, IMP PMID:32759271 | involved in, IEA

Genes annotated directly: involved in, IBA (4):
AT1G53030, AT3G05550, COX17, HCC2
